Disease: retinitis pigmentosa 43
Species: Xenopus laevis
Database: Alliance of Genome Resources disease annotations
Description: A retinitis pigmentosa that has material basis in mutation in the PDE6A gene on chromosome 5q31-q33.
Identifier: DOID:0110379
Synonyms: PDE6A-RELATED CONDITION; PDE6A-RELATED DISORDERS; Rod-cone dysplasia 3; RP43
Parent terms: is a retinitis pigmentosa
Evidence codes: IEA electronic annotation

Associated genes (2):
- pde6a.L (phosphodiesterase 6A L homeolog): implicated via orthology, IEA based on PDE6A (Hsa)
- pde6a.S (phosphodiesterase 6A S homeolog): implicated via orthology, IEA based on PDE6A (Hsa)
